Organism: Caenorhabditis elegans
Source: WormEnrichr library Coexpression Predicted GO Biological Process 2018
Set type: genes predicted for the term from their co-expression with genes already linked to it

Genes (172):
nduf-6, T04A8.7, ets-4, tatn-1, tsn-1, myrf-1, spl-1, pst-1, serp-1.1, elo-1, act-1, ZK632.4, coq-5, pgk-1, sqv-7, vacl-14, act-5, gpd-2, gcs-1, mdh-1, pas-7, rpl-7, Y41D4A.4, asp-7, cee-1,
cbl-1, pbs-3, rml-1, vha-4, dyci-1, Y16B4A.2, bcat-1, men-1, got-2.2, pbs-6, asp-8, atx-2, lis-1, cra-1, pbs-5, sdhd-1, ima-3, upp-1, rpn-5, sec-23, osm-11, gst-4, tbc-3, prel-3, tin-9.2,
sgt-1, tufm-2, let-754, haf-4, cblc-1, strt-10, mbl-1, gpi-1, rps-20, prdx-2, unc-60, pfn-1, wars-1, rpl-17, F30F8.9, fars-1, asp-1, T12E12.6, erm-1, eelo-2, wip-1, fecl-1, kat-1, klf-1, cri-3,
T09F3.2, eif-2A, unc-11, aldo-1, natc-2, abhd-3.1, cpr-5, zip-3, copd-1, haf-3, copb-1, tfg-1, elo-2, sti-1, cpna-1, atp-2, pph-5, sms-1, col-128, rpl-9, gst-10, rps-10, vnut-1, T25B9.9, rpn-11,
hpo-8, wdr-23, rpl-24, ctsa-3.1, ZK858.6, dnj-13, app-1, hsp-6, fum-1, dpy-8, adt-2, asp-14, meic-1, rpl-8, elo-3, emb-8, har-1, mxl-3, rps-4, ahcy-1, dars-1, dab-1, pas-1, F58F12.1, cyn-3,
mdh-2, bckd-1B, hyl-2, tpi-1, kars-1, oaz-1, hsp-1, tnt-2, gsy-1, hxk-2, pas-4, rack-1, manf-1, nas-37, eat-6, sqd-1, rhi-1, pgm-1, dhhc-7, ins-4, C18B2.5, C26B9.5, rps-3, cnt-1, phb-2,
fitm-2, prk-1, rab-1, F56F10.1, lin-42, ctsa-2, T27F6.6, nstp-2, rpt-1, rps-8, lin-29, timm-17B.1, cox-15, phb-1, mab-10, bas-1, pitr-1, lip-1, asg-2, cct-4, nra-2, oatr-1

Gene set: positive regulation of response to stimulus (GO:0048584)
